SM1L.pa
Caenorhabditis elegans, WormBase anatomy annotations

post-embryonic cell of pedigree SM1L.pa

Identifier: WBbt:0007292
Parent terms: is a post-embryonic cell

Genes expressed here (1):
- dig-1 (Mesocentin): WBPaper00028377
